# Blindness

Organism: Homo sapiens
Source: Enrichr library Jensen DISEASES
Set type: genes associated with a disease
Resource: http://diseases.jensenlab.org/

Genes (81):
RPGRIP1 TPP1 RPGR MT-ND4 LCA5 SRCIN1 CNGB3 ABCA4 PDZD7 PLEKHA1 WDR36 USH1C PPT1 NRL MYO7A GUCY2D ADGRV1 OPTN NMNAT1 PRCD RHO USH2A PCMTD1 WHRN FAM161A
ALMS1 TIMP3 INS CLN8 PCDH15 CNGA3 CEP290 MYOC CRB1 CFH CRYBB1 AIPL1 CLN6 TMCO1 RS1 PCARE ATXN7 CRYGD CRYBB2 OPN4 CHM XG OPN1LW CLN5 CYP1B1
GNAT2 NDP RBP3 CLN3 FOXC1 LRP5 PDE6C CRYGC CRYGS RPE65 CDH23 NXNL1 PDE6H CD4 AVPR2 RCVRN CRX LAMA3 NT5C1B VEGFA CLRN1 OPN1MW EFEMP1 CDH15 CRYBA1
USH1G TULP1 CRYAA PAX6 ARMS2 PDE6B
